GO term: clathrin-dependent endocytosis
Species: Gallus gallus
Database: Gene Ontology annotations
Description: An endocytosis process that begins when material is taken up into clathrin-coated pits, which then pinch off to form clathrin-coated endocytic vesicles.
Identifier: GO:0072583
Synonyms: clathrin coated pit-dependent endocytosis; clathrin-mediated endocytosis; CME
Parent terms: is a receptor-mediated endocytosis
Child terms with annotated genes: clathrin coat disassembly (3); clathrin-dependent synaptic vesicle endocytosis (2)
Aspect: biological process
Evidence codes: IBA biological aspect of ancestor; IEA electronic annotation

Genes annotated directly (3):
- PICALM (phosphatidylinositol binding clathrin assembly protein): involved in, IEA; IBA
- PICALML (phosphatidylinositol binding clathrin assembly protein like): involved in, IEA; IBA
- SNAP91 (synaptosome associated protein 91): involved in, IEA; IBA

Genes annotated directly: involved in, IBA (8):
- AP2M1 (adaptor related protein complex 2 mu 1 subunit)
- CLTA (clathrin light chain A)
- CLTB (clathrin light chain B)
- EPN2 (epsin 2)
- GAS7 (growth arrest specific 7)
- GPR107 (G protein-coupled receptor 107)
- STON1 (stonin 1)
- STON2 (stonin 2)

Genes annotated directly: involved in, IEA (8):
ARHGEF37 AP2A2 SGIP1 LMBRD1 AP2S1 CLTC INPP5F CANX

Genes annotated directly: involved in, IBA; IEA (7):
A0A8V0YRI6, AP2B1, DNAJC6, FCHSD2, FNBP1L, GAK, LOC101748987

Further genes annotated to more specific terms (3):
HSPA8, ITSN1, ITSN2
